Organism: Homo sapiens
Source: miEAA, NPInter mature

microRNAs (7):
- hsa-miR-382-5p
- hsa-miR-433-3p
- hsa-miR-19b-1-5p
- hsa-miR-375-3p
- hsa-miR-152-3p
- hsa-miR-409-5p
- hsa-miR-106a-3p

microRNA set: RP11-49C24.1
